Organism: Homo sapiens
Source: miEAA, miRTarBase mature

microRNAs (128):
- hsa-miR-1179
- hsa-miR-122b-5p
- hsa-miR-124-3p
- hsa-miR-1249-5p
- hsa-miR-1273h-5p
- hsa-miR-1277-5p
- hsa-miR-128-3p
- hsa-miR-133a-5p
- hsa-miR-138-5p
- hsa-miR-141-3p
- hsa-miR-142-3p
- hsa-miR-144-3p
- hsa-miR-149-3p
- hsa-miR-155-5p
- hsa-miR-181b-2-3p
- hsa-miR-181b-3p
- hsa-miR-186-5p
- hsa-miR-190a-3p
- hsa-miR-200a-3p
- hsa-miR-205-3p
- hsa-miR-216a-3p
- hsa-miR-2682-5p
- hsa-miR-27a-3p
- hsa-miR-27b-3p
- hsa-miR-299-5p
- hsa-miR-29b-1-5p
- hsa-miR-30b-3p
- hsa-miR-30c-1-3p
- hsa-miR-30c-2-3p
- hsa-miR-3134
- hsa-miR-3152-3p
- hsa-miR-3163
- hsa-miR-3180-5p
- hsa-miR-3191-5p
- hsa-miR-326
- hsa-miR-330-5p
- hsa-miR-335-5p
- hsa-miR-340-5p
- hsa-miR-34b-5p
- hsa-miR-3658
- hsa-miR-3681-3p
- hsa-miR-3688-3p
- hsa-miR-3689a-3p
- hsa-miR-3689b-3p
- hsa-miR-3689c
- hsa-miR-3714
- hsa-miR-376a-2-5p
- hsa-miR-3920
- hsa-miR-3935
- hsa-miR-4257
- hsa-miR-4275
- hsa-miR-4330
- hsa-miR-4420
- hsa-miR-4425
- hsa-miR-4464
- hsa-miR-4484
- hsa-miR-449c-5p
- hsa-miR-4510
- hsa-miR-4517
- hsa-miR-4534
- hsa-miR-4536-5p
- hsa-miR-4668-5p
- hsa-miR-4699-5p
- hsa-miR-4704-3p
- hsa-miR-4728-3p
- hsa-miR-4728-5p
- hsa-miR-4748
- hsa-miR-4768-3p
- hsa-miR-488-3p
- hsa-miR-5010-3p
- hsa-miR-504-3p
- hsa-miR-5087
- hsa-miR-512-3p
- hsa-miR-513a-5p
- hsa-miR-518c-5p
- hsa-miR-520d-5p
- hsa-miR-524-5p
- hsa-miR-544a
- hsa-miR-548aa
- hsa-miR-548aj-5p
- hsa-miR-548an
- hsa-miR-548ap-3p
- hsa-miR-548as-3p
- hsa-miR-548at-3p
- hsa-miR-548aw
- hsa-miR-548ay-3p
- hsa-miR-548f-5p
- hsa-miR-548g-5p
- hsa-miR-548t-3p
- hsa-miR-548x-5p
- hsa-miR-5571-5p
- hsa-miR-5581-5p
- hsa-miR-5589-3p
- hsa-miR-5680
- hsa-miR-590-3p
- hsa-miR-607
- hsa-miR-6071
- hsa-miR-6074
- hsa-miR-6127
- hsa-miR-6129
- hsa-miR-6130
- hsa-miR-6131
- hsa-miR-6133
- hsa-miR-624-3p
- hsa-miR-648
- hsa-miR-665
- hsa-miR-6738-3p
- hsa-miR-6764-3p
- hsa-miR-6768-3p
- hsa-miR-6779-5p
- hsa-miR-6780a-5p
- hsa-miR-6785-5p
- hsa-miR-6788-5p
- hsa-miR-6797-5p
- hsa-miR-6799-5p
- hsa-miR-6824-3p
- hsa-miR-6828-3p
- hsa-miR-6847-5p
- hsa-miR-6883-5p
- hsa-miR-6884-3p
- hsa-miR-7106-5p
- hsa-miR-7151-5p
- hsa-miR-8063
- hsa-miR-8075
- hsa-miR-8082
- hsa-miR-887-5p
- hsa-miR-892c-5p
- hsa-miR-92a-1-5p

microRNA set: ARL5B
